Organism: Homo sapiens
Source: MSigDB 2026.2.Hs, WikiPathways

Members (23):
- AIMP2 (aminoacyl tRNA synthetase complex interacting multifunctional protein 2)
- CEBPB (CCAAT enhancer binding protein beta)
- CUL3 (cullin 3)
- EPHB2 (EPH receptor B2)
- FYN (FYN proto-oncogene, Src family tyrosine kinase)
- GCLC (glutamate-cysteine ligase catalytic subunit)
- GCLM (glutamate-cysteine ligase modifier subunit)
- GSK3B (glycogen synthase kinase 3 beta)
- GSTA2 (glutathione S-transferase alpha 2)
- HMOX1 (heme oxygenase 1)
- INSR (insulin receptor)
- KEAP1 (kelch like ECH associated protein 1)
- MAF (MAF bZIP transcription factor)
- MAPK8 (mitogen-activated protein kinase 8)
- NFE2L2 (NFE2 like bZIP transcription factor 2)
- NQO1 (NAD(P)H quinone dehydrogenase 1)
- PGAM5 (PGAM family member 5, mitochondrial serine/threonine protein phosphatase)
- PIK3CA (phosphatidylinositol-4,5-bisphosphate 3-kinase catalytic subunit alpha)
- PRKCA (protein kinase C alpha)
- RBX1 (ring-box 1)
- SLC7A11 (solute carrier family 7 member 11)
- SRC (SRC proto-oncogene, non-receptor tyrosine kinase)
- YES1 (YES proto-oncogene 1, Src family tyrosine kinase)

Set: WP_NRF2_ARE_REGULATION
NRF2 ARE regulation
Exact source: WP4357
